# Inflammatory diseases of prostate

Organism: Homo sapiens
Source: Enrichr library PheWeb 2019
Set type: genes mapped to variants associated with a trait
Resource: http://pheweb.sph.umich.edu/

Genes (25):
ATP11B, CHIT1, KIF13B, EDDM3A, NSMCE2, CDH13, ATPSCKMT, NALCN, RCAN2, MKLN1, SPAG16, BANK1, KCNQ3, SH3TC2, TYRP1, KRTAP20-3, ADAMTS5, ELK3, PTPRU, GABRG1, PTP4A3, SERPINA9, GNPAT, IL1RAPL1, HEMK2
